Disease: developmental and epileptic encephalopathy 48
Species: Xenopus tropicalis
Database: Alliance of Genome Resources disease annotations
Description: A developmental and epileptic encephalopathy characterized by seizure onset before 1 year of age, global developmental delay, intellectual disability, absent speech, and minimal or absent motor development that has material basis in homozygous or compound heterozygous mutation in the AP3B2 gene on chromosome 15q25.
Identifier: DOID:0080448
Synonyms: AP3B2-RELATED CONDITION; DEE48; early infantile epileptic encephalopathy 48; EIEE48
Parent terms: is a early infantile epileptic encephalopathy; is a autosomal recessive disease; is a developmental and epileptic encephalopathy
Evidence codes: IEA electronic annotation

Associated genes (1):
- ap3b2 (adaptor related protein complex 3 subunit beta 2): implicated via orthology, IEA based on AP3B2 (Hsa)
